Organism: Caenorhabditis elegans
Source: WormEnrichr library GO Biological Process GeneRIF
Set type: genes linked to the term through PubMed papers that mention both

Genes (27):
anc-1, baf-1, cacn-1, ceh-36, ina-1, lin-5, lmn-1, mig-15, mig-32, mir-235, mpk-1, nhr-67, pat-2, pat-4, pkc-3, rack-1, rpm-1, src-1, toca-1, unc-112, unc-116, unc-30, unc-83, unc-84, vab-10,
vab-23, vab-3

Gene list: nuclear migration (GO:0007097)
